MAF::NFE2
Homo sapiens, Harmonizome dataset JASPAR Predicted Human Transcription Factor Targets 2025

Link: https://jaspar.elixir.no/matrix/MA0501.2
Set type: transcription factor
Association: target gene-transcription factor associations predicted using known transcription factor binding site motifs
Measurement: association by computational motif search

Genes (2500):
H4C15, KRTAP2-3, OPN1MW3, CDH15, H3C7, FAM25G, NUDT13, MS4A5, MPZ, AFDN, CYP4F11, IRGM, KRTAP2-2, SGK3, AZIN2, LILRB4, APOBEC3C, SPEM3, CEACAM21, BPIFB2, FAM236C, PIKFYVE, TBC1D3G, KRTAP5-2, SLC25A15,
PSG8, OR9A4, KRTAP10-11, PSMA4, TP53INP2, SCGB1A1, CELA2A, SPATC1, MSANTD3, IFT81, MMP26, KCTD18, HMCES, NTNG2, PMPCB, OR1N1, OR1J1, PPY, KANK1, RIMBP2, CTAGE1, NOL6, S100Z, APOBEC3B, SPTLC3,
TRIM6-TRIM34, KRTAP5-7, DUT-AS1, TIMP4, OR52B2, OR4X1, SLC25A6, HMHB1, PRPF38A, SNRPD2, NTRK1, NPPA, CDH19, SPINT4, CILP, C2CD4A, PMP2, RAD17, MYOCOS, ARPIN-AP3S2, LILRA6, RRP1B, NMS, EEF1A1, LGALS3,
IFTAP, EIF4A2, CSF2RA, OR4F17, IGFL1, NAP1L2, OR4C45, PCDHGA5, OR10G6, HLA-DRB5, ANKRD65, OR52R1, AMOTL1, AADAT, CD33, ACOT2, GCNT2, GNPDA1, NANOS3, RNF212B, CD70, DST, APOL4, SFTPA2, SLC36A2,
CXCL10, POTEF, PPIP5K2, GIN1, LIPE, NLRP2, ODAPH, NDUFS2, MRPL37, ALOX12B, BTBD19, BPIFC, MX2, FARP1, OMD, ADH1A, ASCC1, SULT1A3, GPX2, CNOT6, PRPH2, H2AC11, ACSBG1, OR2B11, PNKD,
MRPS35, ADAMTS12, CSF1R, LCE2C, SNX10, EIF3I, ASPSCR1, GPR15LG, ZNF705A, ZNF574, CXXC1, IDH1, MLIP, CSNK1G3, CD68, RHOJ, ACY1, CCL2, LY6K, TRMT61B, PF4V1, POU5F1B, IL36B, LHFPL5, EQTN,
PRR20E, CD200R1, SLC22A11, PRKAB1, LGALS9C, HSPB3, FIGN, NKIRAS2, TMPRSS11F, GOLGA8R, GOLGA8O, GOLGA8K, RNLS, NDUFV1, AGXT, RBL1, ZFP37, ZBBX, PGA3, PGA4, PGA5, MGST2, ELF5, TBC1D3I, CST2,
ARHGAP33, NAMPT, GBP2, CLDN16, PDCL, OR10X1, GBP6, MAP4K2, TNS4, ZNF83, PAEP, MYO7A, ACCSL, ACTL8, KRTAP15-1, JADE1, MTMR4, CST4, FREY1, MIA, CYGB, IL10, SLITRK5, BOK, ZNF229,
STON1-GTF2A1L, UCN2, BANF2, PRAMEF26, IL36G, FCRL5, SH2D1B, LGALS3BP, SMARCAL1, ILF3, CD22, CEP295, GAPT, LMO7, DTD1, PITRM1, RB1CC1, DDX18, EMC4, KCNG4, TMEM213, ZDHHC18, INKA1, FBXO3, PRAMEF18,
EMP1, TOX4, RNF7, MAP3K7CL, LINC02268, FIRRM, IFIT1, CES4A, DDX60, ABCA13, SPSB2, SAXO5, VIT, LRIF1, CASP14, LY9, HAVCR1, UCHL3, COMMD6, CTAGE9, TRPC6, PTGER1, OR4F15, MCMDC2, HLA-DOB,
LARP4, SELENOV, OPRM1, TBC1D3K, TBC1D3E, CTAGE8, ARIH1, SLC35G4, OTULIN, LYG2, SLC3A1, LGALS12, CA3, ERP29, KLHL36, ENTHD1, AKAP7, DLEC1, TPSAB1, ALG10B, ABHD16A, ZNF485, TMCO6, DNPEP, WFDC6,
HLA-E, OR4D6, PXDNL, OR4C16, SGCA, WDR3, RBM33-DT, LGMN, MAPK4, SERPINA9, ZNF705D, FDFT1, KPRP, DYTN, MED28, CST7, ERCC1, NECTIN4, BAZ2A, TTLL10, CD1B, EBNA1BP2, IL13RA2, GABPB2, RTN4,
DUSP13B, BRIP1, USP45, TEKT5, SFTPB, TAFA5, XCR1, LCN9, CSF1, IQCF1, WWOX, LUZP1, F2RL2, OR14A2, OAS3, REG3G, RNASE12, HESX1, IL20, ZNF185, SH3D19, ZNF486, MYG1, CEP44, INF2,
BLOC1S2, NOP2, PCDHB7, PRR13, KRT36, LCE2B, BNIPL, GRAMD4, EGFL7, CEACAM1, ECRG4, BZW1, VAMP7, LSM10, SDR42E2, SPDYE1, DPH3, OXNAD1, IL1R2, RNF141, DUSP21, GLDN, LRIG3, BZW2, PNLIPRP3,
EFCAB13, SEC14L1, ZCWPW2, ARMC5, MAGEB18, MMP9, BPIFB4, ACP5, LIMS3, USP38, TMEM204, PFN2, SLC25A18, OR8D2, SCYGR6, IL3RA, COA6, CPNE2, PRDX2, THSD8, OR10P1, SULT1A4, ULBP3, KRTAP6-2, PLAAT4,
FMO3, LGALS7B, LCE2D, FPR2, PCMT1, SLC28A1, AHRR, SAP30, NDUFA2, KIR2DS2, SIGLEC16, ADH1C, FXYD6-FXYD2, CAPN2, S100A6, XAGE1A, KAZN, RAB5IF, CCL5, SSH2, ANAPC15, DPRX, CAV2, GZMB, OR56A4,
HLA-DMB, FXYD2, DYNLT4, NMUR2, CXCL8, ABI2, ITM2C, TNFRSF13B, SNX13, SOX7, SHOX, TNFSF11, ZNF440, RND3, BLVRA, CHI3L1, GIPR, OR9I1, IL9R, RBM15, FAM240B, AKR1C1, MPG, DNASE2B, COLEC11,
P4HA3, PLGLB1, ECSCR, PLEKHF2, HBZ, KCNC4, CXXC5, CFAP73, DDX1, LRRC10, ASCL5, FAM180A, AGTR2, GOLGA6A, HEPN1, GOLGA8G, NOX1, INO80B, KBTBD6, TPM4, S100A5, PTPN23, ZNF212, TMIGD3, FUT3,
SOD3, ADGRV1, CD209, APOBEC1, TMEM260, CABP5, AHSA1, VIPAS39, MILR1, SMOC1, SLC22A12, SPDYE8, SMCO2, MRGPRX2, PEX11B, RBM14-RBM4, VPS72, ANKRD20A1, OR10G7, CRYGB, ADAMTS4, CA14, LYPD6B, PAGE2, CSDE1,
BPIFA3, MAVS, PANO1, ATP6V0E1, COX19, PRKCSH, CLN8, FRMPD2, CLDN1, OR4B1, GLRX5, GOLGA6L22, GOLGA6L25, PITHD1, MYH16, KRTAP10-12, RNASE1, ACD, SOAT1, LRRC2, CXCL9, IFI35, CD300E, PRKAB2, MFAP2,
MRPS34, HDX, GSTM4, AMN, NUDT15, UNC13D, ZG16, RAB12, AKR1B10, CA5B, TMEM144, XIRP2, MCTS2, GPR107, OR13H1, OR10Z1, RGL4, NRIP2, OR6K6, SEMA3E, CATSPER4, ZNF770, RPS20, CCDC141, OR2A1,
OPCML, PIK3CG, IVL, H6PD, LRATD1, TOM1, STAB2, FICD, PIWIL3, DSCAML1, POC5, BATF2, VMA21, CNOT2, CUTC, IMPA2, OR10S1, UTS2, SPNS1, ANKRD30B, IL17RB, CST5, ZNF479, EPX, TAS2R7,
ETHE1, IFNK, UGT1A7, CWC27, PHF20L1, BAIAP2L2, NSD1, PRIMPOL, GCSH, MAPKBP1, SPTBN4, FLRT3, COX18, CNPY2, OAF, PTMS, PTPN1, RNF148, MTNR1A, AGBL5, CARD16, RNF40, CD79A, ATP2C1, SRXN1,
CYP4A11, ZSWIM2, SNX1, CIAO2A, SRI, FCRL3, MBD3L2B, OR5K4, SLC25A26, SLN, SEC22B, HARS1, PDGFRL, DBT, PGLYRP1, PPP1R27, SRFBP1, CDK16, N4BP1, CHURC1-FNTB, FANCG, SMIM9, CLDN2, CNDP1, B3GNT5,
PARVB, TACO1, BLID, ZNF562, USP26, CCDC73, SDF2L1, AADACL2, ZNF547, QTRT2, PRAMEF19, DBNL, TMEM145, LCE1E, RPL29, SEMA6C, PDIK1L, DOCK1, SOX10, SPDEF, ARHGEF37, RBM44, RAB2B, MAGEB6B, OR2AG1,
TFAM, ARHGAP19, SFTPA1, FMC1-LUC7L2, HTR2C, PRLH, ZNRF2, NWD1, MAPRE1, TRIM38, SLC11A1, CDC14A, PCDHA6, CCDC12, ZNF793, CHRFAM7A, LELP1, OR10G3, PAPSS1, CDH18, TSPAN32, XAGE2, OR52A5, VWA8, VWC2,
TRIB3, PLB1, SLC61A1, PDE6G, GGA1, CACNA1D, SAPCD1, SLC16A12, LILRB1, OR5BS1, RGN, TCEA1, WFDC10A, ZP4, F5, STRADB, DRC1, GNB5, DHRS7C, TLR8, EPGN, KRTAP13-3, VPS37B, CC2D2A, BRINP2,
DEFB103A, CFHR5, OR2L2, TUBAL3, HPGDS, LY6S, ITM2B, TNIP2, ASMT, MAP7D1, ANKRD40CL, MOGAT3, CST9L, FCRLB, SMCO1, ERN1, PMM1, C5AR1, DOCK9, PRSS54, GINS3, ALKBH1, SLIRP, IGHMBP2, MRPL21,
SP8, KCNS1, DAND5, TRA2A, PRDM1, OR6T1, GPR83, SLC35G5, MRPL33, FKBP4, RPL14, BYSL, MED20, CRACR2A, AARD, GALR3, ZNF771, NAT8, NCF2, PNPLA2, APOC3, EIF2S1, GAN, NEDD8, NEDD8-MDP1,
TMEM17, SCN4A, NDUFS7, TAS2R13, SLC17A1, CD244, DVL2, PREB, ATP1A4, TGOLN2, ITLN2, SIPA1L2, PNPLA6, IKBKE, UBXN10, YJU2, LSMEM2, SLCO2B1, LDB2, ADGRL4, ZNF280A, FANCL, CLPTM1, ANXA6, C1QTNF2,
LRRC71, IKBKB, CHRNA1, HECTD2, LIMS1, NSFL1C, SUPT20HL1, TRIQK, GBP5, SPSB1, GRHL3, GUCA1ANB-GUCA1A, PPP2R2B, TF, MANBAL, COL5A2, TMEM192, RPL10L, HMGXB4, CTAGE6, KIF22, GSTA5, RABGEF1, LY96, SLC25A41,
SNRPA, VN1R5, PRP4K, NTMT2, ZNF875, RLN3, PIK3R4, KRABD1, KLKB1, PDE6H, CSP2, DDX56, ABCA6, LGI1, HBD, CCZ1B, LAMTOR3, CD163L1, PRAMEF14, OR2T3, SAC3D1, PLEK, SEMA3D, ALPP, LRRN4,
TPPP2, FGB, KRTAP12-1, STH, AIMP1, TBCK, OR4D9, ZNF160, HCAR3, TPST2, UPF3B, HTR3A, ZC3HAV1, ODF1, TKTL1, RGPD1, EBLN1, KIF3B, CIPC, AURKC, POLI, MOCS2, DPEP1, AADAC, OR1G1,
BRINP3, UBE2L3, HSD11B1, NICOL1, MKRN3, TBCE, LAMB4, OR14L1, DPEP3, SERINC2, RCOR2, TMEM100, APOH, CCNI2, NBPF4, GARIN1B, CTXN3, RNF223, KRTAP4-11, NPIPB8, PCF11, CDH23, TMEM169, LIPT1, TSGA10,
ACSL5, OR4E1, CRIPTO3, METAP2, ERVV-2, SYT4, FGD4, ANXA10, TLE4, CEP126, METTL2A, KANSL1, ZNF548, EED, OR13C5, CCDC152, OBI1, PADI3, CNOT9, CNIH4, ZNG1F, COL26A1, DAZL, GADD45B, KRTAP4-8,
MSTN, MMP1, LMTK3, SNX16, VAPB, UNC93A, RASL12, TMEM102, AMZ1, PRRT1, KRTAP1-4, AP3S2, OR6C68, MBL2, EFCAB3, AFF1, MIER3, ZNF184, IL16, CDH9, TRIM5, OR56A3, TUBB3, SOCS4, PYDC2,
CLDN15, AMPD3, CAPN7, TMT1B, BEND6, ZNF138, MAS1L, CD84, PPEF2, TEX13C, HSPA9, TBL1X, ROBO4, PARP4, MXD3, GBP7, HLA-DRB3, CHGA, OR7G1, PHLDB1, CD160, OR2T8, HOXD11, STATH, LTC4S,
RBSN, SOX30, SDF2, REELD1, BCR, SGCD, GPR148, SLC13A4, PABIR1, CPAMD8, CADPS2, GLIPR1L2, ITIH3, PALLD, TRIM64C, ARHGAP24, AIFM2, TAF1C, RNF225, SBK3, APOC1, ASB1, DNAI3, OR52E5, PGAP1,
OR11H6, FHIP1A, DGAT2L6, LTB, KRTAP12-4, VASN, MOCOS, EVI2B, SPDYE2, SEPHS2, MPV17, ZNF22, GDF2, SLC66A3, MLPH, SCN2B, RABEPK, PLAAT2, OR10H1, TESK2, CIBAR1, SCN7A, TTC12, ANGPTL8, LORICRIN,
CCDC160, CCDC186, MPP2, TALDO1, TCTN1, MT2A, LCNL1, PLPP5, GSTM5, DEFB104B, FKBP5, MUCL3, STXBP1, CFAP107, RPL23, TUBA4B, GLIS3, POLL, UTP14A, FBXO8, TPRX2, NPIPB9, INSRR, PSMD12, KLHL3,
NCAN, NKIRAS1, EEF1AKMT4-ECE2, SEC24C, RIT2, SLC52A3, FGF13, CRIP2, FUBP3, DLC1, HRCT1, SCG3, DEFB119, CDC42SE1, CSDC2, H2AP, SPDYE2B, VIPR1, SLC22A6, GIMAP6, ATP1A3, CHD9NB, ST3GAL4, IMPA1, TP53BP2,
P2RY2, PCGF2, IL15, CDC45, UFD1, SLC35F6, CENPA, HNF1A, FIGNL1, TOMM5, ZNF12, ADO, WDR90, WBP2, RAB43, TMEM91, CASC3, S100A11, POLR1B, SCYGR1, ATAD5, PPIL3, TGFB2, CRYAB, PAPOLG,
AKAP4, AP5B1, RPS3A, NAA16, VAC14, C1D, CCDC191, GNL3, UBASH3A, TNF, MDK, CLCN1, ARHGEF26, FCF1, MRC1, AREL1, SPDYC, OXER1, ST18, FOXO3B, CLDN19, GSTM1, SST, PID1, SHISAL1,
ECHDC2, SYCP2, IFT74, HPCA, USO1, PHYH, PLAAT1, GATB, DNMBP, ITPRID1, CDK7, PMCH, MNAT1, SPDYE18, LHFPL2, CCDC50, OR10H4, DDX42, VPS28, CYP4F3, PADI4, NLRP4, ASIC3, RCAN1, SETSIP,
GARIN2, CCT6A, TAF1B, PRSS16, ZXDB, HAO1, RNPEP, PFKFB4, PNRC2, ZBP1, KLRF2, VPS41, SLF2, CNGB1, ACSF3, KRTAP5-11, KLF15, GBA3, BAK1, NR3C1, INTS15, SCGB3A2, ACOT9, CCL24, BCL2L2,
GUK1, PAG1, TACC1, CALN1, PSMB5, AK1, SIAH1, LAPTM5, RCC1, EPG5, SNRNP35, CPNE9, GUSB, IGSF9, SLC25A17, ZNF280C, NECAP1, RIPK3, SLC47A2, DDOST, CCDC70, ABHD1, AK2, APPL1, FAIM,
FYCO1, GNE, KRT4, LMOD2, RGPD2, RBMX2, PDE4C, WASHC2A, WASHC2C, ADCYAP1, PROSER3, HSPB6, SLC51B, GGT6, STRA6, MRPL45, TREM1, ZNF516, SLCO6A1, GK5, PCNX4, SLC7A13, NMNAT3, UBE2C, PDZK1IP1,
PTPMT1, PRICKLE1, MAGEL2, PYDC1, BCAS1, SLC7A2, ANGPT1, OR52B4, GPR88, ZNF391, CLCN3, NEK1, SMC3, ABCC1, SFT2D3, SMIM44, PRLHR, OVGP1, HOMEZ, ASB9, HELT, CXCR5, PABPC1L, DUSP12, IL32,
COX10, PSMB2, RDH13, TBX22, USH2A, MPHOSPH6, SIGLEC7, F8, QRFP, FCAMR, TTR, HRH4, SNORC, LIPG, WDR82, PLXNA1, PPP1R16B, CHRNA2, ETV1, THRSP, TBC1D21, MS4A12, DENND4C, SUCLA2, AANAT,
TMEM86A, CLCF1, CDK15, DYSF, NBPF10, DEFB4A, SMIM10, LILRA5, LSM3, MYL5, TAS2R39, KLK10, PDPK1, SARS2, PLPPR5, VNN2, ARG2, C1RL, CORO1A, CIMAP1C, LPA, QRICH1, SMARCAD1, PTPN6, LPP,
CHAMP1, ZNF679, OPN4, TRPS1, CD99L2, SGPP2, RAB36, PP2D1, GRIFIN, MDM2, GSTCD, CRTAP, TBX1, COQ10B, MPP4, DGCR6L, OR5B17, OR51G1, KCNA2, SYT12, FGFR4, FCN1, OR51E1, ST6GALNAC5, LRRK1,
ENDOU, HNRNPAB, GPR26, OR5D16, GLT6D1, PMM2, ACAD9, REG3A, OR51I1, TYK2, CCDC15, KBTBD7, SH3GLB1, HYAL3, NAA80, MINDY4, MAGEA11, MED12, RAB19, SSBP3, RIMKLA, MCM6, DEFB103B, SPAG11B, PLEKHO2,
CDK3, PLPP6, TIGAR, DPM2, GPR158, LILRA2, THOC6, TASP1, C8B, COX14, TMEM138, IL24, SLC33A2, GABRG1, MAGEB3, NUCB1, OTOG, ACSBG2, GRAPL, FAM9B, SYTL2, TET3, LIFR, AFF3, ARHGEF7,
EZHIP, GALNT11, FAM177B, HEATR1, HPX, KRT85, GPC3, LENG8, TSPAN4, LY6G6F, PARP12, ATAD3B, SYNE2, YTHDF3, OR7G2, ENPP5, TBC1D3, TBC1D3B, KCNS3, SAA2, TRABD, TBCEL, LINC02854, RANBP17, AOPEP,
CHRNA6, DCUN1D1, PBDC1, NANOS1, CCDC185, PIGN, GPR32, SPANXD, PGK2, TMEM39A, POGLUT1, ZNF488, CCDC34, IL13, RBM4, NFE2L1, ADH6, SPRR1A, FPR1, LRRC72, RFC5, CD40, CRISP3, BAG2, FRG2B,
FRG2, CFAP77, RNF186, MYOM2, DQX1, SLC13A3, AGBL4, ELAVL4, SPEM1, CD44, TECR, FLT3LG, ESRP2, PLCD3, SAMD4B, GMFG, BTN3A3, COX6B1, CAPN3, CHI3L2, STK4, BMAL1, THEMIS, TMEM14C, TBC1D28,
NRK, CEACAM16, POLR1H, ARAP3, ZSCAN30, TRIM31, TBC1D26, OR2B3, CCDC134, MAPK13, PCDHGA2, EXOC4, FGF8, KNG1, LRRCC1, LDLR, ZNF165, GCNT3, RPS14, TRHR, TRIP6, SPINT1, EPS8L3, ARHGEF9, CTR9,
CLEC3B, AWAT2, PROK1, TMEM184A, EML1, PPP2R5D, MRTO4, POLR1E, EMC1, FCGR2A, HTATIP2, TGFBR1, ALPK3, OR9G4, STMP1, ZAP70, SNPH, CALML3, PZP, GLIPR1L1, FYB1, NUB1, MCHR1, SPATA31G1, EIF5AL1,
CEL, DCAF5, CAND2, OLFM1, ATP2C2, SLA2, PRAMEF8, ERN2, NODAL, GMCL2, CACTIN, NACA, TFG, SH3BP1, SPZ1, SERP1, QDPR, ZNF620, ZNF619, C1QTNF3, UGT1A5, UBE4A, SYNPO2L, GTF2IRD1, DDX60L,
PLEKHA8, TCHH, CCDC81, LAMA4, KRTCAP2, MS4A6A, RHOBTB2, NOCT, MOB4, GRAP, LETM2, TNFSF14, UCK1, ABCA5, ZNF93, GSDMB, GLS2, NPIPB11, NPIPB12, PCDHGC5, TMEM254, TMEM205, ZNF792, RBAK-RBAKDN, NCF1,
TSGA10IP, ERI3, NPC1L1, FYB2, FERRY3, ZNF510, POLD1, CDC42EP3, CHST5, VEGFD, MARK2, UBAP1L, ESRRA, NRSN2, GJB3, KRABD4, OR10G2, DCP2, SLC27A4, MYOF, TAF9, DEFB105A, AK6, OR8G3, NMRK2,
CYP7A1, NAALADL2, SCGB1D1, OVCH2, DCDC2B, ESR1, APOBEC3H, RNF133, GK2, SSX2IP, KCTD17, CSNK1A1, CNBD1, FANCD2OS, ITPRIPL1, CD226, DRAXIN, CSF2, DCAF10, EPHA10, CD300LB, TMPRSS2, STARD3NL, KDM8, GLYCTK,
AFF4, OR8A1, CHMP5, GZF1, MUC6, HNRNPR, FHL2, KCNIP3, UHMK1, HCN3, CD27, H2BC4, SMOC2, SEC24A, PPIAL4E, RNF123, TAF11L11, MAP4K3, ZNF260, OR4N4, OR4N4C, TLK2, FTCDNL1, SPRR3, UBL7,
DNAJC6, LY6L, S100A14, PRDM13, RCC1L, STON1, ATP1B4, CATSPER3, PRR16, BGLAP, OR6Y1, BLK, GSTM3, STYX, FAM151B, HAUS5, OR7A10, ATF6B, OR4K2, UBA52, PGLYRP2, SLF1, OSBPL2, OSBPL6, KCTD2,
ATP11C, SCARA5, TMEM150B, SURF6, NEFL, DCAF12L2, GABRB2, AP2B1, WDR64, SLC46A1, UTP11, WDR49, KRT38, PLEKHM2, SLC6A12, CLOCK, UQCC3, ALKBH7, APOL3, EPOR, ADAT1, LAX1, H2BC15, PIF1, LEMD1,
DUSP19, OR51A7, URAD, MUC2, ZNF358, LARP1B, COG1, DAW1, UMOD, PROX2, KIAA0825, TMEM109, ART3, DYRK1A, GGT1, BBC3, KRTAP19-4, LYZL1, MLH1, PHGDH, ZNF397, ATP2A3, CYP1A2, MTMR6, BCDIN3D,
DMRTB1, PDE7B, COASY, TSR1, ATAD2, MAN2A1, CENATAC, MRM1, PPDPFL, ISCU, KIAA0408, KCMF1, LGI3, PPP2R3C, NSMAF, ZNF675, HGD, TTF2, OR6C3, ABRAXAS1, RPH3A, IPO11, TEX51, ERVW-1, PROCR,
RORA, PCDH17, TMEM239, MROH7, DNAAF11, PARD6A, CXCL3, CXCL2, PTPRB, UBALD1, GOLGA6D, GOLGA6B, TRIM64B, PLEKHM1, CLCA1, TOX2, SCPEP1, MUL1, MARCHF11, CRY2, RAP1B, TSHR, GCNT7, ABCB6, NTPCR,
IFT88, FUCA2, PCDHGA9, EXOC3, KIF20B, PCDH11X, PCDH11Y, FABP1, OARD1, GNA12, PNPLA1, CKS1B, SHC1, RPP30, MRLN, COQ4, MAGEB17, CKS2, MEMO1, CFAP91, LY6G6C, GFM2, NSA2, SYNDIG1, ZSCAN5A,
ATP5IF1, GAS2L2, HERC2, AHSP, LIPJ, CBLN2, OR6C70, CEACAM5, KCNG1, FOXK2, RUNX1, PRAMEF4, LCAT, ELP3, ADGRE1, MRPL35, PDSS2, ZNF441, TRIM22, CCDC63, OR8I2, NLRP3, LRRC61, SCIMP, MPL,
ATF4, SLFN13, CDK11B, OR13A1, GPR160, GPAM, AIF1L, LDHA, OGDHL, NPL, CLSTN3, ARPC5L, RPL35, MED30, SPART, BCL2L12, OBP2A, AGAP1, MAGEB2, ESCO2, CRHBP, AOC3, MTRFR, DISP3, CNTN5,
KRTAP13-1, MSANTD3-TMEFF1, CIROP, NASP, PRPF38B, MEFV, PAFAH1B1, SLC25A22, ZCCHC9, ERVV-1, ANAPC7, ARHGAP20, RAB7B, HMGCS2, LLGL1, ZNF90, CCDC32, DRICH1, SEMA4C, POLR1F, OR2A2, LILRB5, ALOXE3, ZNF821, DGLUCY,
MTMR11, MYL7, TEX50, FOLR2, RUNX2, DDTL, NOP56, SUV39H1, OR2A25, CPSF7, SDHAF2, RHOXF1, CFAP300, MYBPH, UBAC2, MRPL13, EPAS1, CALHM5, TNFAIP6, EOLA1, MYO1B, PHYHD1, LEKR1, DHODH, NKAPD1,
TPTE2, RTP3, USP20, ZNF3, LARP6, OR52P1, PPFIBP1, NPIPB15, ZNF211, SET, ZNF714, IGSF22, CRY1, SCGN, RPS24, CPOX, MEI1, IFITM3, EEF2K, TRAIP, MRAS, DNAJC19, PQBP1, ADH5, SLC31A1,
NCAPG, ULK1, CRTC2, CETN2, NSDHL, PCMTD2, CXCL5, H1-1, GP5, ZNF215, TNKS, NPIPB6, ERCC5, NSMCE2, FAM185A, WASHC5, STK38L, NACA2, SLC5A11, KLHL38, SOWAHC, SEPTIN10, RFX1, AGXT2, POU5F1,
HM13, KSR1, IFITM10, GMPR2, SLC39A2, FABP9, DPCD, GUCY1A1, ZSCAN5B, PRB4, PWP2, OSBP2, ZFP14, STOML1, PML, CD48, MIER1, DNAI4, PRPF19, MYO15A, CLCA4, TSR3, GNPTG, CLIC3, NAV1,
ACTL6A, CPXM1, CCDC159, LRRC10B, ICAM3, KLRK1, LRGUK, IDO2, ALDH4A1, BHLHA9, POMGNT1, BDNF, JCHAIN, APOBEC3G, FAIM2, R3HDML, COL9A3, ABCG1, MOGAT1, P2RY4, RANBP6, OMP, TVP23B, PRKD2, TGM2,
TDO2, HNRNPA1L3, MEX3B, MYLK4, SEZ6, RRM1, CEP112, RABIF, CHRDL1, SRSF5, LYSMD3, NOP14, GRK4, KIF11, ICAM2, IDE, ASH2L, DNAJC5B, M6PR, MGAT5B, DPP8, OSR2, ZDHHC9, FBXO22, ADSL,
UBA3, ZNF491, BAHCC1, ACRV1, IRAK3, GOSR1, PCSK1, CEP89, FXR1, OR2H1, CRK, NEK10, OR11A1, OR4A5, CDCA4, REDIC1, RFXAP, CLDN12, PRPS1L1, GTF3A, CGGBP1, RABGGTB, TAC4, SLCO1B3-SLCO1B7, SUN2,
SLU7, PTTG1, DNAL4, VMP1, STARD9, CFAP45, KIAA0040, EXTL1, DHX30, GAPDH, MICU3, TUBA4A, CMA1, NTN3, CCL26, SH2D3C, MRPS33, SFT2D2, SHBG, CCT5, LUC7L2, ATPSCKMT, COPS2, ZBTB42, OOSP1,
GPIHBP1, KRTAP9-3, EPSTI1, GTF2H5, SERAC1, KRTAP12-3, GKN1, STMN2, TAAR2, ACKR1, TTLL7, VWA5A, LYG1, P3H3, WFDC5, EXOC6, ANKS3, OFD1, DNAAF8, SCYGR7, ZNF282, MSL3B, RHOD, UBC, RGS3,
KRTAP21-2, CNDP2, AVEN, AMHR2, ZNF774, FARS2, SOX9, LYRM4, SPANXN2, TMEM87B, XRCC4, TMEM167A, MEGF6, FAM47B, EEF1AKMT1, NUP214, PCDHA2, MYBPC3, PKLR, ZNF737, ZNF615, PPP3CA, LIAT1, SPAG1, APBA2,
C1QTNF9, BANP, AQP10, KRTAP9-8, KRTAP9-4, WDR19, EHBP1L1, DPP7, SYDE2, ADGRE5, MS4A13, GSTO2, ZFYVE26, RANGRF, CDK5RAP3, IFI16, SDR9C7, DEFB108B, ZNF831, SULT1C4, RNASEH2A, PLA2G4F, VIM, GTF2H3, UGT2B15,
EIF2B1, PSMA7, GC, KIR3DL1, COL1A1, GRINA, PSMD11, COQ6, CYBB, CDK10, FABP6, OR10A6, ASB16, RHNO1, MITD1, MRPL30, ADGRG3, FBF1, RHOH, LAIR1, NLRX1, MREG, CLDN11, ZGLP1, FOS,
IPO7, GARIN1A, KRT34, PSG3, PSG9, PRELID2, PEF1, SDHA, OR51T1, PCLO, CCDC127, MED9, GNAI1, IL31RA, DYDC2, OR51F1, SACK1D, NUFIP2, SLC9B1, BICRA, LCE4A, SOS1, ANXA9, MSANTD5, NPIPB13,
GLIPR1, TEX261, CDH10, RIN3, ZNF429, EDN2, NIPSNAP3A, VAT1L, GLRX, ATP6V1F, PIK3CB, STRIT1, EEIG2, DDC, S100A9, ACOT6, CFAP119, PTCH2, GPHRA, PRMT1, KAT8, HNRNPCL4, ASCL4, TEX13D, GLYAT,
FAM90A7, SOX4, TNFRSF10D, XYLB, OR8K5, ZZEF1, PEX19, COLEC10, HID1, OXA1L, HLA-DRB1, ANAPC4, BHMT2, ADGRD2, DVL3, TANK, NKX2-3, ZNF829, ZNF568, KRTAP3-2, RIMS1, NECAB3, HLA-DOA, OR1L4, LCMT2,
LYRM9, ZCCHC18, CD1E, TMEM223, IL17RC, PDCL3, SPON1, RNF43, SERTAD3, TNFRSF17, MS4A3, DXO, SMAD5, CBLL1, RPL3L, CBFB, GRAMD2B, PCDHGA3, OR6K3, OPN5, ADH1B, DDO, SLC22A10, TPPP3, SLC25A3,
EID2B, ZNF563, PTPDC1, ERCC6, LURAP1L, PDILT, ZNF416, VPS11, ENTPD5, BBOF1, SMIM32, GPHA2, H2BC12, H2AC12, VDAC2, PDCD1, LYST, NBPF11, TULP2, SLC19A1, EIF2S3, DPEP2, HOXA2, CPZ, LIPK,
GGT5, TEX101, RASSF7, HAUS4, VAMP8, ZBTB47, RBM25, MRPL19, FMO4, RPS4X, SPG11, SUPT6H, NFKBIB, ARFGAP3, MUSTN1, SPEM2, BOC, BRS3, TLX3, NBPF20, PWWP3A, SPIRE2, DTWD1, FAM227B, BOLA3,
HECA, FHL5, SYT9, WNT9A, DCAF16, HFM1, RPS6KA4, CACNG6, CYB5R2, DKC1, CATSPERT, SRC, GDA, POLG2, LMO3, ZIM3, DCAF4L2, RTP2, ALG6, LTO1, SLC38A10, LCN2, GCN1, DMAC2, GJD2,
SLX1A, SLX1B, ERVFRD-1, PKHD1, GOT2, IL17D, EMCN, MND1, KDM2B, PLSCR5, VASH2, TNRC6A, SCN3B, ZNF727, GML, TECTA, VWA5B1, XRCC1, HPRT1, SIM2, A2ML1, ACOD1, LRRC39, ZNF81, ADRA1B,
GPNMB, KRTAP12-2, SGTB, KLHL10, ATG7, TEX28, SLC6A5, RNF182, PARD3B, PSG5, TMEM116, EYA4, GTF2E1, ANKRD62, OR13C4, SEPTIN3, CNGB3, TRIM77, SPMIP1, DESI2, DDX59-AS1, RFPL1, CMTM5, SLC71A1, SERPINB13,
DNAJC8, TRHDE, CLEC1B, OR5M8, CFAP221, CFHR4, CCDC27, HYLS1, SORD, TRIM26, RCAN2, CAPSL, SPATS2, GAREM1, POF1B, CLVS1, CAMK2N2, ZNF197, PIK3R5, CNTNAP2, CELA2B, OR7G3, SMARCA2, USP18, METTL2B,
TUBB, ZNF473, NUDT19, GSDMC, CBR1, PM20D1, CCDC86, MRFAP1L2, TAMALIN, FOXM1, TULP3, NSG1, TACR1, CLU, ANKRD55, IL1B, TAMM41, TIMP3, POLA1, MAPDA, OR12D3, ENO2, GALNT15, IL3, ZNG1C,
SLC38A1, PRTN3, USP43, GPR137B, KLK12, AGBL1, BPHL, OR1D5, ABHD14A, HCAR2, PRDX5, RIBC1, PAXX, SLC25A11, PFKM, LILRB2, RPS21, VWA5B2, PHLDA3, CCNG2, RTF1, FGGY, KRT7, OR2T1, SNAPC5,
EVX1, TMPRSS5, BECN1, OR10A2, ODF2, CRX, DLK2, PATE1, GOLGA8Q, SGSM3, TJAP1, CHRNB1, MAOB, RNASE9, GABPA, ITPR1, TMEM35A, PSMB6, CDK11A, TPO, KRTAP10-7, ECSIT, CR1L, PALM3, HACD4,
KCNJ1, MED7, KBTBD13, UVSSA, NTAN1, OR13C2, REG4, SLCO1A2, PCDHA9, HTR2B, CREB5, CTNNB1, TSSK2, P2RY10, CEP85L, RCE1, LY6S-AS1, TRAP1, RBMXL3, ACSS2, UCMA, OR5AR1, ZFPM2, ASIC4, FAM240C,
SH3BGRL3, KCTD13, SERPINB10, MMACHC, SARDH, XKR8, IL34, FBXW10, ZNF469, PTBP2, RFLNB, TRAFD1, MS4A6E, C1QTNF1, ZNF439, OR51V1, RBP3, ZNHIT3, GOLT1A, PRMT6, KIAA0232, AK8, SCAF1, DPEP2NB, HLA-DQB2,
CSE1L, IGSF11, HAL, TEX55, BCL9, CCDC25, METAP1, SPATA31E1, NLRP9, PTPRQ, DEFB4B, CALD1, LSAMP, LIPH, KCNG2, TRIM49C, NOX5, ZSCAN10, AP4S1, ERCC6L2, ANXA3, OR51L1, OR6C76, OR5AC2, RNF128
